RO4442245-000
Homo sapiens, Probes & Drugs

Targets (8):
- DDR1 (discoidin domain receptor tyrosine kinase 1): inhibitor; biochemical pActivity 5.97
- MAPK10 (mitogen-activated protein kinase 10): inhibitor; biochemical pActivity 7.37
- MAPK11 (mitogen-activated protein kinase 11): inhibitor; biochemical pActivity 7.87
- MAPK14 (mitogen-activated protein kinase 14): inhibitor; biochemical pActivity 9.82
- MAPK8 (mitogen-activated protein kinase 8): inhibitor; biochemical pActivity 7.26
- MAPK9 (mitogen-activated protein kinase 9): inhibitor; biochemical pActivity 7.8
- MAPKAPK2 (MAPK activated protein kinase 2): inhibitor
- PIP4K2C (phosphatidylinositol-5-phosphate 4-kinase type 2 gamma): inhibitor; biochemical pActivity 6.21
